# positive regulation of interleukin-18-mediated signaling pathway

Organism: Macaca mulatta
Source: Gene Ontology annotations
Aspect: biological process
Evidence codes: IEA electronic annotation

Any process that activates or increases the frequency, rate or extent of interleukin-18-mediated signaling pathway.

Genes annotated directly (3):
- CASP4 (caspase 4): involved in, IEA
- NLRP6 (NLR family pyrin domain containing 6): involved in, IEA
- TICAM2 (TIR domain containing adaptor molecule 2): involved in, IEA

Identifier: GO:2000494
Synonyms: positive regulation of interleukin-18-mediated signalling pathway
Parent terms: is a positive regulation of cytokine-mediated signaling pathway; is a regulation of interleukin-18-mediated signaling pathway
Regulates: positively regulates interleukin-18-mediated signaling pathway
